# DhcR iModulon

Organism: Pseudomonas aeruginosa PAO1
Source: iModulonDB, dataset precise364
Method: independent component analysis of an RNA expression compendium
Expression variance explained: 0.26%

Member genes:
- dhcA (PA1999): dehydrocarnitine CoA transferase subunit A [Lipid transport and metabolism]
- dhcB (PA2000): dehydrocarnitine CoA transferase subunit B [Lipid transport and metabolism]
- atoB (PA2001): acetyl-CoA acetyltransferase [Lipid transport and metabolism]
- PA2002: hypothetical protein [Lipid transport and metabolism]
- bdhA (PA2003): 3-hydroxybutyrate dehydrogenase [Lipid transport and metabolism]
- PA2004: hypothetical protein [Amino acid transport and metabolism]

Regulator: DhcR
Function: Carnitine catabolism
Category: Amino Acid and Nucleotide Biosynthesis
Overlap with the known regulon: precision 50%, recall 100%
